Transcription factor: BHLHE40 (basic helix-loop-helix family member e40)
Species: Homo sapiens
Database: ChEA3 tissue library, heart
Content: genes co-expressed with the factor in samples of this tissue

Co-expressed genes (300):
CH507-42P11.8, CSRNP1, NFKB2, RRAD, PPP1R15A, JUN, SBNO2, C11orf96, RASSF1, CH25H, EGR2, DUSP8, NOS3, KMT2B, USP36, NR4A1, NFIL3, HSPA1B, RNF122, EGR1, MAFF, RAB20, PXN, SIN3B, GPR3,
JUND, FAM219A, ZFP36, IER2, NR4A3, ATF3, SOCS3, FOSL2, DNAH17, ARHGEF1, RASIP1, HSPA1A, BCL3, GEM, ITPRIP, UBE2O, B4GALT3, NOTCH1, ADAMTS4, RARA, NDRG1, HES4, DLL4, ARAP3, MCL1,
MED15, BOP1, SOX8, SEMA4C, KLF4, PFDN2, RELA, RALGDS, GPR4, DLG4, GRAMD1A, RPIA, TNFAIP1, CLASRP, KLF10, UBALD1, IGHMBP2, DENND4B, ACKR3, DUSP5, PRKD2, VEGFA, NPPC, ERF, UBC,
DUSP1, SNAI1, UCKL1, STARD3, BICRA, BCAR1, LMBR1L, KLF6, FLCN, RP11-426L16.10, YWHAH, PLAUR, SCARF1, RFX2, LRWD1, REXO1, ETS2, ZFP57, CYTH1, GAK, SRF, PLEKHG5, RFX1, ZNF598, QTRT1,
TRMT1, DGKD, DLGAP4, RND1, PHF1, INTS11, KLF16, CDC42SE1, HDAC7, ATP6V1F, TBC1D22B, THBD, RIPOR1, ICOSLG, R3HDM4, RHBDF1, PHLDB1, LCAT, ADAMTS9, RAB3IL1, INPP5E, PISD, CTU2, RASL10A, WNT10B,
POLR3E, DPH1, TEAD4, CENPT, DNAJB1, RUSC1, PITPNC1, FOS, PLEKHM2, FES, NOC2L, FBXL6, SLC19A2, C10orf55, RHOB, ILKAP, BAG3, GIT1, PPRC1, PLVAP, KPTN, CROCC, ISG15, SLC43A3, CCL2,
AC004057.1, SAP25, BACC1, CIART, ZDHHC8, PTPN23, FUT1, HAUS7, FAM193B, NR4A2, INF2, LRCH4, PLK3, POU3F1, PNKP, ERCC1, SLC12A4, CDC37, PALD1, MGRN1, MAP2K7, ZNF787, WRAP73, JUNB, PCBP1,
BATF3, MUC3A, MYO15B, CDR2L, RP11-231C14.4, EMD, VPS37B, DOCK6, TCIM, PSMD3, WDR45B, USE1, PITPNM2, GDI1, PNP, IL4I1, SLC75A1, ENG, CSNK1D, FAM43A, IRF2BP2, CCL8, PIM3, MAPK8IP3, HIVEP3,
CORO7, MAP3K14, ANAPC2, LTK, PEX5, HIC1, ELL, MORC2, JOSD1, NPR1, UBAP1, PLXND1, ZC3H12A, MYO9B, SYVN1, FOXK2, RHBDF2, RPL8, DTX1, AKAP17A, VARS1, MED25, RRP12, SGSM3, SUSD6,
ARL8A, IL4R, SELE, E4F1, MAN2C1, TRIB1, CCDC9, CEACAM19, LENG8, VSIG2, SART1, TNFRSF25, HSPH1, NDEL1, ZNF331, CXCL2, SLC27A3, ADRM1, SCAF1, IRF7, BRSK2, SHFL, ARHGDIA, TBC1D10B, NELFA,
RGS3, DHPS, AGAP3, MAFK, SERTAD1, ARHGAP23, TBCD, AUP1, HGS, PHRF1, HSPE1, GORASP1, TRIM26, GTF2IRD1, NOCT, BAG6, CCL11, LAG3, DHX34, TRAPPC14, GSK3A, HILPDA, NAT9, SLC39A1, ATG2A,
PIP5K1C, PPM1J, SFTPD, PLEKHO2, ESAM, TMEM63B, ACAP3, YJU2B, TEAD3, MEF2D, GLIS2, UAP1L1, DPH2, LRRC32, FZD10, PLSCR1, RTEL1, CCN1, RNF114, FAM27E3, EPHA2, LRRC8A, KLHDC4, ATG4B, ANO8
